Organism: Homo sapiens
Source: Enrichr library DepMap CRISPR GeneDependency CellLines 2023
Set type: genes whose CRISPR knockout reduces the fitness of a cancer cell line
Resource: https://depmap.org/

Genes (411):
PIGH, ANXA8L1, PCNX3, ASCL5, SPTSSA, NRBF2, PAGR1, KMT2D, KIAA1143, SSX5, OR6C6, FOXO3, DENND2A, PLEKHM1, E2F3, PRDX2, POFUT4, CD276, UBE2Q1, ATP5IF1, TCERG1, NDUFAF2, YPEL1, CBFB, EP300,
NPFFR1, RIT1, TEKT2, CTNNB1, TEDC2, HES7, IFRD2, SIAH2, CHKA, GALNT2, INHBE, NPEPPS, CAPN9, NFYA, TPM4, DKK1, NASP, OR4K1, TADA2A, SDHAF1, STK11, ZZEF1, TUBG2, RPS6KA1, SRI,
FAM229A, NISCH, FDFT1, KRTAP19-3, CELF2, OR2T2, MPC2, KRTAP10-9, MEMO1, FBXO42, NCOA4, MRPS28, RDM1, POLR2M, C8orf33, HYDIN, MAP3K11, RMND5A, TMSB10, EPC2, CTBP2, GPATCH1, OR10T2, PPM1D, PDE8B,
AP3S1, H1-2, KRTAP19-8, UBE2E3, ETS2, BRCA1, BMF, ANKRD65, NCLN, ASB6, ST3GAL1, OLFML3, STAG2, DTD1, STRC, NAPRT, RABIF, BOD1, MDM2, ATP2B4, MAPK1, NDUFS3, TSC22D2, AVPR1B, PRKRIP1,
FAHD2A, SETDB1, TRIM61, B4GALT3, KLF16, PCIF1, CENPF, INS, PTDSS1, GJA5, LLPH, VPS37C, NME8, TCF7, LUC7L2, EDC4, OR13H1, BARD1, LST1, SEPTIN8, SSBP3, HK2, H4C4, SLC1A5, EPOP,
LSM12, PDZK1IP1, BRAF, H2AC7, SFRP2, EXOC8, NBPF3, MPHOSPH8, NFATC2IP, BRK1, H3C4, KRTAP4-3, RNASE13, LAMTOR4, NXT1, H3C7, CLDN6, ADSS2, EIF3L, CTAGE9, C16orf86, ZNF687, TADA2B, DNAH10, TAFAZZIN,
PDGFRA, CYP4F11, METTL17, KRT33A, CPD, SCG5, BTBD7, FAR2, UXS1, ZBTB12, PEF1, C1QTNF4, RPE65, BRD2, CACNB3, SMUG1, CYP27B1, LRRC37B, USP18, ELL3, CCNE1, CLK2, FAM135B, TBX3, CNOT9,
ADPGK, IPPK, UBE2K, SIGLEC11, R3HDM1, ASF1B, KEAP1, NCOA6, KATNB1, CDK5, PIGY, PDCD5, ADNP, PRDM10, EIF5B, PVRIG, INKA1, LTF, TOX4, ZNF593, ATXN7L3, ITGA4, DUSP5, RNF168, P3H1,
CKS2, TMEM230, SETX, MATN1, ANTXRL, NUTM2A, PDE12, DDN, THAP3, IRS2, MAF, SSR2, CISD3, LRRC37A3, ZIC5, MBNL1, CASZ1, MACROH2A1, LGALS7B, PC, UBE2O, BAP1, HNRNPA0, GOLGA6B, FAM219A,
COASY, MRPL16, PHC1, NME2, BCAS3, TXNDC9, SOX9, KRT4, XTBD1, SLC25A11, HSD11B2, FAM50A, ATP5MC1, ZC3H13, NPB, OR7G2, ITPK1, AKIP1, LMBR1L, BHLHE41, TAF6L, ZNF695, FBLIM1, USP19, NSMCE1,
HAPLN2, MT2A, USP24, COMTD1, SYT11, MZT2A, HNRNPR, LRRC45, CSH2, EPC1, USP30, RBM34, ZNF658, SLC39A10, CRYGD, ZMYM2, TRIM46, JMJD6, C17orf58, IMPDH2, RCC1L, AQP10, MKRN1, TATDN3, MT1X,
UBE2H, LPGAT1, PSMF1, UQCRQ, SLC2A1, OR1E2, PDCD6IP, WDTC1, ZACN, CCL1, ZNF185, ARHGEF5, PROCR, TAF5L, TMEM201, FBXW7, LTAP1, FCGR2B, ANP32E, POU2F1, HYCC2, ARPP19, THAP6, NFKBIE, SLC38A2,
GART, VOPP1, PHF12, BRCA2, SATB2, TBL1XR1, NDUFB6, RBM15, WDR48, SRSF5, OAZ1, AQP7, SDHB, TIPRL, BCL9, TOR1AIP2, SINHCAF, HPS1, DIP2B, MUC20, GALNT14, HACL1, GOLGA8M, KIF18B, PRKAR2A,
MBD3, ANKRD52, COG6, DUSP22, OGA, PPARGC1B, TPH2, SEMA5B, CPAMD8, SH3BP5L, HNRNPA2B1, SCNM1, PROX1, NFKB2, PROCA1, UBR5, STT3B, RAC3, MED19, GJC3, PTTG1, CPEB4, GCN1, CTSK, SLFNL1,
PSPC1, TOR2A, NAMPT, BCL2A1, LRRC10B, CERS2, OPN5, OR8B12, FLVCR1, RPRD2, UMPS, KIF2C, TRAF4, SETD1B, GOLGA6L6, MLX, PPA2, RUNX1, PLAC9, INTS10, MTA2, MIDN, SAMD4B, PEDS1, KMT5B,
CYP2A13, DNAJB12, SYNPO2L, ANKS6, DNAJA1, CIAO2A, FAAP100, UQCR11, HSF1, LGALS9B, LCE3A, GNAQ, CBX1, DROSHA, BCL2L2, CRYGC, ARMC10, RPS6KC1, MRPL50, SGPP1, TWF1, TMEM97, STAT5A, RTKN2, VEZF1,
SIAH1, RHOF, CELF5, ZFAND5, C5orf15, GPRIN2, CORO6, OR8A1, CA5A, POLQ, NIPAL2

Set: Du4475
